Organism: Drosophila melanogaster
Source: FlyBase phenotype annotations (phenotypic class, or the anatomical structure affected)

Genes whose perturbation gives this phenotype (25):
- Pu (Punch): Pu<rWE67> (embryonic stage 4) PMID:7706401
- His3.3B (Histone H3.3B): His3.3B<K9R> PMID:29133298
- lds (lodestar): lds<079-2> PMID:7914521
- mus101 (mutagen-sensitive 101): mus101<lcd> PMID:11014818
- SkpA (SKP1-related A): SkpA<1> PMID:12730292
- gwl (greatwall): gwl<Sr6> PMID:17997611
- pea (peanuts): pea<c89> (germline clone) PMID:24244416
- Cdc27 (Cell division cycle 27): Cdc27<L7123> PMID:12953067; Cdc27<S092309> PMID:12953067
- mamo (maternal gene required for meiosis): mamo<SVA53> (germline clone) PMID:23876313
- neb (nebbish): neb<k03903> (embryonic stage, maternal effect) PMID:9230081
- otu (ovarian tumor): otu<13> PMID:24244416
- Mst77F (Male-specific transcript 77F): Mst77F<Δ1> (spermatogenesis) PMID:27810970; Mst77F<Δ2> (spermatogenesis) PMID:27810970; Mst77F<Δ3> (spermatogenesis) PMID:27810970
- Orc2 (Origin recognition complex subunit 2): Orc2<Z33> (larval stage)
- slmb (supernumerary limbs): slmb<UU11> (somatic clone) PMID:23530065
- snRNA:U1:82Eb (small nuclear RNA U1 at 82Eb): snRNA:U1:82Eb<KG00155> PMID:24244416
- glo (glorund): glo<162x> (germ-line clone) PMID:19013444
- rod (rough deal): rod<H4.8> PMID:7914521
- Trl (Trithorax-like): Trl<s2325> PMID:11785286; Trl<13C> PMID:11785286; Trl<EP3184> PMID:11785286
- borr (borealin-related): borr<unspecified> PMID:16224046
- Su(var)3-9 (Suppressor of variegation 3-9): Su(var)3-9<ptn> (maternal effect) PMID:11238407
- JIL-1 (JIL-1 kinase): JIL-1<EP3657> PMID:11371341
- Drep1 (DNA fragmentation factor-related protein 1): Drep1<P> (conditional) PMID:19557011
- rin (rasputin): rin<3> PMID:24069162
- tws (twins): tws<aar-1> PMID:7914521
- baf (barrier to autointegration factor): baf<1> PMID:12902403

Phenotype: chromatin
